Phenotype: abnormal cell cycle
Species: Mus musculus
Database: Mouse Genome Informatics, Mammalian Phenotype annotations of single-gene genotypes
Description: failure to progress or abnormal progression through the stages of the cell cycle
Identifier: MP:0003077
Parent terms: is a abnormal cell physiology
Child terms with annotated genes: abnormal meiosis (259); abnormal cell cycle checkpoint function (61); abnormal mitosis (121)
Further genes annotated only to more specific terms: 383

Genes whose perturbation gives this phenotype (130):
- Gdpd2 (glycerophosphodiester phosphodiesterase domain containing 2): Gdpd2<tm1.1Soc>/Gdpd2<tm1.1Soc> PMID:31932351; Gdpd2<tm1.1Soc>/Y PMID:31932351
- Ccnf (cyclin F): Ccnf<tm1.1Sje>/Ccnf<tm1.1Sje> PMID:14993286
- Wnt6 (WNT family member 6): Wnt6<tm1Akis>/Wnt6<tm1Akis> PMID:23175771
- Prmt2 (protein arginine N-methyltransferase 2): Prmt2<tm1Enbl>/Prmt2<tm1Enbl> PMID:16616919
- Tmpo (thymopoietin): Tmpo<tm1.1Foi>/Tmpo<tm1.1Foi> PMID:18849980
- Chek2 (checkpoint kinase 2): Chek2<tm1Pjs>/Chek2<tm1Pjs> PMID:17174984
- Nbn (nibrin): Nbn<tm1Xu>/Nbn<tm1Xu> PMID:11889050
- Eef1e1 (eukaryotic translation elongation factor 1 epsilon 1): Eef1e1<Gt(OST377244)Lex>/Eef1e1<+> PMID:15680327
- Ptpn6 (protein tyrosine phosphatase, non-receptor type 6): Ptpn6<me>/Ptpn6<me> PMID:11145649
- Hnrnpa3 (heterogeneous nuclear ribonucleoprotein A3): Hnrnpa3<em1Ionsz>/Hnrnpa3<em1Ionsz> PMID:32321712
- Plk1 (polo like kinase 1): Plk1<Gt(RRR358)Byg>/Plk1<Gt(RRR358)Byg> PMID:18794363
- Hspb1 (heat shock protein family B (small) member 1): Hspb1<tm1.1Jdn>/Hspb1<tm1.1Jdn> PMID:24143227
- Mcph1 (microcephaly, primary autosomal recessive 1): Mcph1<tm1.1Zqw>/Mcph1<tm1.1Zqw> PMID:21947081
- Brd2 (bromodomain containing 2): Brd2<Gt(RRE050)Byg>/Brd2<Gt(RRE050)Byg> PMID:19301389; H2-Oa/Brd2<Tg(otx2-lacZ)F5pImat>/H2-Oa/Brd2<Tg(otx2-lacZ)F5pImat> PMID:22885183
- Mcm3 (minichromosome maintenance complex component 3): Mcm3<tm1.1Geno>/Mcm3<tm1.1Geno> PMID:26456157
- Chd1 (chromodomain helicase DNA binding protein 1): Chd1<tm1b(KOMP)Rsan>/Chd1<tm1b(KOMP)Rsan> PMID:25480920
- Mcm9 (minichromosome maintenance 9 homologous recombination repair factor): Mcm9<Gt(XG743)Byg>/Mcm9<Gt(XG743)Byg> PMID:21987787
- Mad2l2 (MAD2 mitotic arrest deficient-like 2): Mad2l2<tm1.1Mpz>/Mad2l2<tm1.1Mpz> PMID:24009519
- Mafb (MAF bZIP transcription factor B): Mafb<kr>/Mafb<kr> PMID:4758758
- Rorc (RAR-related orphan receptor gamma): Rorc<tm1Litt>/Rorc<tm1Litt> PMID:28846085
- Trp53 (transformation related protein 53): Trp53<tm1Brd>/Trp53<tm1Brd> PMID:17158931; Trp53<tm3.1Glo>/Trp53<+> PMID:15607981; Trp53<tm1Wahl>/Trp53<tm1Wahl> PMID:10973245; 8 more
- Nono (non-POU-domain-containing, octamer binding protein): Nono<Gt(YHA266)Byg>/Y PMID:23267082
- Rbm3 (RNA binding motif (RNP1, RRM) protein 3): Rbm3<tm1Ttg>/Rbm3<tm1Ttg> PMID:21684257
- Cul3 (cullin 3): Cul3<tm1Jro>/Cul3<+> PMID:17339333
- Lmna (lamin A): Lmna<Dhe>/Lmna<+> PMID:21464947
- Aifm1 (apoptosis-inducing factor, mitochondrion-associated 1): Aifm1<Hq>/Aifm1<Hq> PMID:12353028; Aifm1<Hq>/Y PMID:12353028
- Ccp110 (centriolar coiled coil protein 110): Ccp110<tm1.2Asw>/Ccp110<tm1.2Asw> PMID:26965371; Ccp110<tm1.2Asw>/Ccp110<+> PMID:26965371
- Kdm5a (lysine demethylase 5A): Kdm5a<tm1.1Kael>/Kdm5a<tm1.1Kael> PMID:17320163
- Sirt2 (sirtuin 2): Sirt2<tm1.1Fwa>/Sirt2<tm1.1Fwa> PMID:23468428
- Jund (jun D proto-oncogene, AP-1 transcription factor subunit): Jund<tm1Mya>/Jund<tm1Mya> PMID:11106750
- Rbm14 (RNA binding motif protein 14): Rbm14<em1Wli>/Rbm14<em1Wli> PMID:31794640
- Stat1 (signal transducer and activator of transcription 1): Stat1<tm1Rds>/Stat1<tm1Rds> PMID:14617019
- E2f1 (E2F transcription factor 1): E2f1<tm1Meg>/E2f1<tm1Meg> PMID:15470032
- Birc5 (baculoviral IAP repeat-containing 5): Birc5<tm1Vaux>/Birc5<tm1Vaux> PMID:11084331
- Plk3 (polo like kinase 3): Plk3<tm1Pjs>/Plk3<tm1Pjs> PMID:21376736
- Igf2bp1 (insulin-like growth factor 2 mRNA binding protein 1): Igf2bp1<Gt(OST33739)Lex>/Igf2bp1<Gt(OST33739)Lex> PMID:24192035
- Mcm2 (minichromosome maintenance complex component 2): Mcm2<tm1(cre/ERT2)Scpr>/Mcm2<tm1(cre/ERT2)Scpr> PMID:17717065
- Prdx1 (peroxiredoxin 1): Prdx1<tm1Rave>/Prdx1<tm1Rave> PMID:12891360
- Zfp830 (zinc finger protein 830): Zfp830<tm1Cota>/Zfp830<tm1Cota> PMID:15988037
- H2-Oa (histocompatibility 2, O region alpha locus): H2-Oa/Brd2<Tg(otx2-lacZ)F5pImat>/H2-Oa/Brd2<Tg(otx2-lacZ)F5pImat> PMID:22885183
- Prap1 (proline-rich acidic protein 1): Prap1<tm1Lex>/Prap1<tm1Lex> PMID:32629119
- Ywhae (tyrosine 3-monooxygenase/tryptophan 5-monooxygenase activation protein, epsilon polypeptide): Ywhae<tm1Awb>/Ywhae<tm1Awb> PMID:23071090
- Lzts1 (leucine zipper, putative tumor suppressor 1): Lzts1<tm1Cro>/Lzts1<tm1Cro> PMID:17349584
- Gnl3 (guanine nucleotide binding protein nucleolar 3): Gnl3<tm1Rylt>/Gnl3<+> PMID:17000763; Gnl3<Gt(W223E05)Wrst>/Gnl3<Gt(W223E05)Wrst> PMID:17000755
- Cd79a (CD79A antigen (immunoglobulin-associated alpha)): Cd79a<tm6Cgn>/Cd79a<tm6Cgn> PMID:16860757
- Crybb2 (crystallin, beta B2): Crybb2<tm1Itl>/Crybb2<tm1Itl> PMID:25245288
- Igh (immunoglobulin heavy chain complex): Igh<tm1Mnz>/Igh<tm1Mnz> PMID:11896394
- Dph1 (diphthamide biosynthesis 1): Dph1<tm1Bhr>/Dph1<tm1Bhr> PMID:14744934; Dph1<tm2Bhr>/Dph1<tm2Bhr> PMID:14744934
- Tmod3 (tropomodulin 3): Tmod3<Gt(RRF004)Byg>/Tmod3<Gt(RRF004)Byg> PMID:24159174
- Uhmk1 (U2AF homology motif (UHM) kinase 1): Uhmk1<tm1Enbl>/Uhmk1<tm1Enbl> PMID:19033656
- Cep55 (centrosomal protein 55): Cep55<em1.1Hyli>/Cep55<em1.1Hyli> PMID:33475699
- Fscn1 (fascin actin-bundling protein 1): Fscn1<Gt(OST124903)Lex>/Fscn1<Gt(OST124903)Lex> PMID:23633513
- Gpx1 (glutathione peroxidase 1): Gpx1<tm1Kola>/Gpx1<tm1Kola> PMID:14732290
- Rbx1 (ring-box 1): Rbx1<Gt(XB674)Byg>/Rbx1<+> PMID:19325126
- Tgif1 (TGFB-induced factor homeobox 1): Tgif1<tm1Pah>/Tgif1<tm1Pah> PMID:16705179
- Mcm4 (minichromosome maintenance complex component 4): Mcm4<chaos3>/Mcm4<chaos3> PMID:17143284; Mcm4<chaos3>/Mcm4<Gt(RRE056)Byg> PMID:17143284
- Atr (ataxia telangiectasia and Rad3 related): Atr<tm1Ofc>/Atr<tm1Ofc> PMID:19620979
- Cirbp (cold inducible RNA binding protein): Cirbp<tm1Jfuji>/Cirbp<tm1Jfuji> PMID:22711815
- Tnfrsf18 (tumor necrosis factor receptor superfamily, member 18): Tnfrsf18<tm1Ppp>/Tnfrsf18<tm1Ppp> PMID:12070049
- Tyk2 (tyrosine kinase 2): Tyk2<tm1Shmd>/Tyk2<tm1Shmd> PMID:14617019
- Aspm (abnormal spindle microtubule assembly): Aspm<tm1(cre)Mrc>/Aspm<tm1(cre)Mrc> PMID:26581405
- Rnf7 (ring finger protein 7): Rnf7<Gt(XE423)Byg>/Rnf7<Gt(XE423)Byg> PMID:22118770
- Mdm2 (MDM2 proto-oncogene): Mdm2<tm2.1Snj>/Mdm2<tm2.1Snj> PMID:22624716
- Kpna7 (karyopherin subunit alpha 7): Kpna7<tm1.1Sgao>/Kpna7<tm1.1Sgao> PMID:20699224
- Kat14 (lysine acetyltransferase 14): Kat14<Gt(OST388291)Lex>/Kat14<Gt(OST388291)Lex> PMID:19103755
- Jdp2 (Jun dimerization protein 2): Jdp2<tm1Kkyo>/Jdp2<tm1Kkyo> PMID:20802531
- Bub1 (BUB1, mitotic checkpoint serine/threonine kinase): Bub1<tm1.1Tvd>/Bub1<tm1.1Tvd> PMID:19117986
- Hdac1 (histone deacetylase 1): Hdac1<tm1.2Pmt>/Hdac1<tm1.2Pmt> PMID:20194438
- Uba3 (ubiquitin-like modifier activating enzyme 3): Uba3<tm1Tchi>/Uba3<tm1Tchi> PMID:11696557
- Pole3 (polymerase (DNA directed), epsilon 3 (p17 subunit)): Pole3<em3Tbo>/Pole3<em3Tbo> PMID:32553171
- Mdm4 (MDM4 regulator of p53): Mdm4<Gt(VICTR20)7Lex>/Mdm4<Gt(VICTR20)7Lex> PMID:12101245
- Brca1 (breast cancer 1, early onset): Brca1<tm3Cxd>/Brca1<tm3Cxd> PMID:15485917; Brca1<tm4Cxd>/Brca1<tm4Cxd> PMID:16943438
- Ppp1r35 (protein phosphatase 1, regulatory subunit 35): Ppp1r35<tm1.1(KOMP)Vlcg>/Ppp1r35<tm1.1(KOMP)Vlcg> PMID:32628936
- Ccnc (cyclin C): Ccnc<tm1.2Pisc>/Ccnc<tm1.2Pisc> PMID:25344755
- Plrg1 (pleiotropic regulator 1): Plrg1<tm2Jcbr>/Plrg1<tm2Jcbr> PMID:19307306
- Pole4 (polymerase (DNA-directed), epsilon 4 (p12 subunit)): Pole4<tm1(KOMP)Vlcg>/Pole4<tm1(KOMP)Vlcg> PMID:29754823
- Bmi1 (Bmi1 proto-oncogene, polycomb ring finger): Bmi1<tm1Brn>/Bmi1<tm1Brn> PMID:18366140
- Wdfy3 (WD repeat and FYVE domain containing 3): Wdfy3<disc>/Wdfy3<disc> PMID:25198012
- Fign (fidgetin): Fign<fi>/Fign<fi> PMID:1001817
- Npm1 (nucleophosmin 1): Npm1<tm1Ppp>/Npm1<tm1Ppp> PMID:16007073
- Rb1 (RB transcriptional corepressor 1): Rb1<tm1Tyj>/Rb1<tm1Tyj> PMID:16449662; Rb1<tm1Dwg>/Rb1<tm1Dwg> PMID:16449662
- Ddx11 (DEAD/H box helicase 11): Ddx11<tm1Jiml>/Ddx11<tm1Jiml> PMID:17611414
- Foxk1 (forkhead box K1): Foxk1<tm1Djg>/Foxk1<tm1Djg> PMID:12446708
- Tmem216 (transmembrane protein 216): Tmem216<em1Cya>/Tmem216<em1Cya> PMID:38261656
- Rpl29 (ribosomal protein L29): Rpl29<tm1Udel>/Rpl29<tm1Udel> PMID:17195189
- Cdk4 (cyclin dependent kinase 4): Cdk4<tm1Bbd>/Cdk4<tm1Bbd> PMID:10319860
- Chd2 (chromodomain helicase DNA binding protein 2): Chd2<Gt(RRBO46)Byg>/Chd2<Gt(RRBO46)Byg> PMID:19137022
- Hipk2 (homeodomain interacting protein kinase 2): Hipk2<tm1Afus>/Hipk2<tm1Afus> PMID:19364276
- Rbbp8 (retinoblastoma binding protein 8, endonuclease): Rbbp8<tm1Whl>/Rbbp8<tm1Whl> PMID:15831459
- Diaph3 (diaphanous related formin 3): Diaph3<tm1.1Sna>/Diaph3<tm1.1Sna> PMID:24239357
- Nupr1 (nuclear protein transcription regulator 1): Nupr1<tm1Jlio>/Nupr1<tm1Jlio> PMID:11896600
- En1 (engrailed 1): En1<tm1(Wnt1)Wrst>/En1<+> PMID:15121182
- Cep135 (centrosomal protein 135): Cep135<em2Mama>/Cep135<em2Mama> PMID:34237032
- Cdk2 (cyclin dependent kinase 2): Cdk2<tm1Kald>/Cdk2<tm1Kald> PMID:14561402
- Gigyf2 (GRB10 interacting GYF protein 2): Gigyf2<Gt(XH076)Byg>/Gigyf2<+> PMID:19744960
- Faap20 (Fanconi anemia core complex associated protein 20): Faap20<tm1(KOMP)Mbp>/Faap20<tm1(KOMP)Mbp> PMID:25917546
- Ranbp1 (RAN binding protein 1): Ranbp1<Gt(S17-6E1)1.1Sor>/Ranbp1<Gt(S17-6E1)1.1Sor> PMID:25452572
- Rel (Rel proto-oncogene, NFKB subunit): Rel<tm1Hcl>/Rel<tm1Hcl> PMID:9862367
- Lep (leptin): Lep<ob>/Lep<ob> PMID:25621497
- Wdr62 (WD repeat domain 62): Wdr62<tm1.1Jfch>/Wdr62<tm1.1Jfch> PMID:31197141
- Patz1 (POZ (BTB) and AT hook containing zinc finger 1): Patz1<tm1Pchi>/Patz1<tm1Pchi> PMID:22886576
- Trp73 (transformation related protein 73): Trp73<tm1Mak>/Trp73<tm1Mak> PMID:18805989
- Prmt6 (protein arginine N-methyltransferase 6): Prmt6<tm1.2Rchd>/Prmt6<tm1.2Rchd> PMID:22904064
- Tpp2 (tripeptidyl peptidase II): Tpp2<tm1.1Gnie>/Tpp2<tm1.1Gnie> PMID:18362329
- H3f3b (H3.3 histone B): H3f3b<tm1.1Psk>/H3f3b<tm1.1Psk> PMID:23570311
- Fxn (frataxin): Fxn<em8Lutzy>/Fxn<em8Lutzy> PMID:32586831
- Polb (polymerase (DNA directed), beta): Polb<tm1.1Jbsw>/Polb<tm1.1Jbsw> PMID:22493258
- Spi1 (Spi-1 proto-oncogene): Spi1<tm4.1Dgt>/Spi1<tm4.1Dgt> PMID:23395001
- E2f3 (E2F transcription factor 3): E2f3<tm1Lees>/E2f3<tm1Lees> PMID:10733529; E2f3<tm2Lees>/E2f3<tm2Lees> PMID:18663357
- Cdkn2a (cyclin dependent kinase inhibitor 2A): Cdkn2a<tm1Rdp>/Cdkn2a<tm1Rdp> PMID:8620534
- Plk2 (polo like kinase 2): Plk2<tm1Rle>/Plk2<tm1Rle> PMID:12972611
- Stk11 (serine/threonine kinase 11): Stk11<tm1.2Rdp>/Stk11<tm1.2Rdp> PMID:12226664
- Glrx3 (glutaredoxin 3): Glrx3<Gt(RRF094)Byg>/Glrx3<Gt(RRF094)Byg> PMID:21575136
- Rpl24 (ribosomal protein L24): Rpl24<Bst>/Rpl24<+> PMID:15289434
- Trim28 (tripartite motif-containing 28): Trim28<tm1Fca>/Trim28<tm1Fca> PMID:21163256
- Cdkn1a (cyclin dependent kinase inhibitor 1A): Cdkn1a<tm1Led>/Cdkn1a<tm1Led> PMID:7664346
- Ccdc6 (coiled-coil domain containing 6): Ccdc6<tm1Afus>/Ccdc6<tm1Afus> PMID:25970781
- Birc6 (baculoviral IAP repeat-containing 6): Birc6<tm1Nai>/Birc6<tm1Nai> PMID:15300255
- Rps6 (ribosomal protein S6): Rps6<tm1Om>/Rps6<tm1Om> PMID:16166381
- Phactr4 (phosphatase and actin regulator 4): Phactr4<humdy>/Phactr4<humdy> PMID:17609112
- Atoh7 (atonal bHLH transcription factor 7): Atoh7<tm1Gla>/Atoh7<tm1Gla> PMID:16690048
- Cux2 (cut-like homeobox 2): Cux2<Gt(OST440231)Lex>/Cux2<Gt(OST440231)Lex> PMID:18223201
- Atm (ataxia telangiectasia mutated): Atm<tm1Awb>/Atm<tm1Awb> PMID:8689683; Atm<tm1Pmc>/Atm<tm1Pmc> PMID:25683718
- Ubc (ubiquitin C): Ubc<tm1Rrk>/Ubc<tm1Rrk> PMID:17491588
- Cbx7 (chromobox 7): Cbx7<tm1Afus>/Cbx7<tm1Afus> PMID:22214847
- Itgb1 (integrin beta 1 (fibronectin receptor beta)): Itgb1<tm1Ehi>/Itgb1<tm1Ehi> PMID:11980921
- Med1 (mediator complex subunit 1): Med1<tm1Rgr>/Med1<tm1Rgr> PMID:10882104
- Foxm1 (forkhead box M1): Foxm1<tm1.1Rhc>/Foxm1<tm1.1Rhc> PMID:15531365
- Ing1 (inhibitor of growth family, member 1): Ing1<tm1Avg>/Ing1<tm1Avg> PMID:16170338
- Babam1 (BRISC and BRCA1 A complex member 1): Babam1<Gt(IST11207B9)Tigm>/Babam1<Gt(IST11207B9)Tigm> PMID:25636339
